TGA6 (AT3G12250) (part 2 of 4)
Arabidopsis thaliana, AGRIS AtRegNet

DAP-seq targets, PMID 27203113, continued:
AT2G19630, AT2G19790, AT2G19803, AT2G19806, AT2G19870, AT2G19890, AT2G19893, AT2G19940, AT2G20060, AT2G20080, AT2G20100, AT2G20110, AT2G20142, AT2G20250, AT2G20270, AT2G20320, AT2G20360, AT2G20362, AT2G20410, AT2G20420, AT2G20440, AT2G20453, AT2G20470, AT2G20495, AT2G20560,
AT2G20605, AT2G20613, AT2G20635, AT2G20670, AT2G20721, AT2G20790, AT2G20820, AT2G20835, AT2G20870, AT2G20910, AT2G20930, AT2G21000, AT2G21020, AT2G21030, AT2G21040, AT2G21180, AT2G21220, AT2G21235, AT2G21310, AT2G21340, AT2G21380, AT2G21390, AT2G21420, AT2G21430, AT2G21480,
AT2G21510, AT2G21530, AT2G21720, AT2G21725, AT2G21810, AT2G21830, AT2G21840, AT2G21850, AT2G21860, AT2G21905, AT2G21920, AT2G21960, AT2G22030, AT2G22080, AT2G22088, AT2G22120, AT2G22145, AT2G22320, AT2G22335, AT2G22420, AT2G22426, AT2G22460, AT2G22590, AT2G22610, AT2G22620,
AT2G22760, AT2G22790, AT2G22802, AT2G22805, AT2G22807, AT2G22820, AT2G22880, AT2G22890, AT2G22900, AT2G22955, AT2G22960, AT2G23060, AT2G23067, AT2G23070, AT2G23100, AT2G23118, AT2G23160, AT2G23171, AT2G23200, AT2G23210, AT2G23230, AT2G23300, AT2G23400, AT2G23450, AT2G23690,
AT2G23755, AT2G23790, AT2G23808, AT2G23890, AT2G23940, AT2G23950, AT2G23960, AT2G24020, AT2G24030, AT2G24110, AT2G24130, AT2G24140, AT2G24170, AT2G24230, AT2G24250, AT2G24320, AT2G24360, AT2G24400, AT2G24420, AT2G24440, AT2G24510, AT2G24513, AT2G24545, AT2G24550, AT2G24560,
AT2G24620, AT2G24650, AT2G24690, AT2G24693, AT2G24960, AT2G25052, AT2G25120, AT2G25220, AT2G25260, AT2G25310, AT2G25330, AT2G25380, AT2G25390, AT2G25430, AT2G25460, AT2G25500, AT2G25520, AT2G25565, AT2G25605, AT2G25610, AT2G25650, AT2G25697, AT2G25730, AT2G25737, AT2G25740,
AT2G25760, AT2G25770, AT2G25780, AT2G25910, AT2G25920, AT2G25970, AT2G25980, AT2G26050, AT2G26130, AT2G26135, AT2G26160, AT2G26230, AT2G26370, AT2G26390, AT2G26450, AT2G26455, AT2G26490, AT2G26500, AT2G26610, AT2G26620, AT2G26690, AT2G26780, AT2G26790, AT2G26800, AT2G26850,
AT2G26882, AT2G26920, AT2G26940, AT2G27060, AT2G27080, AT2G27130, AT2G27180, AT2G27229, AT2G27240, AT2G27310, AT2G27340, AT2G27389, AT2G27420, AT2G27440, AT2G27460, AT2G27500, AT2G27505, AT2G27660, AT2G27720, AT2G27775, AT2G27790, AT2G27800, AT2G27900, AT2G27940, AT2G28053,
AT2G28060, AT2G28080, AT2G28085, AT2G28105, AT2G28200, AT2G28270, AT2G28280, AT2G28370, AT2G28401, AT2G28480, AT2G28490, AT2G28507, AT2G28510, AT2G28625, AT2G28660, AT2G28671, AT2G28680, AT2G28710, AT2G28720, AT2G28730, AT2G28780, AT2G28810, AT2G28920, AT2G28940, AT2G28960,
AT2G29065, AT2G29070, AT2G29180, AT2G29210, AT2G29250, AT2G29260, AT2G29320, AT2G29360, AT2G29510, AT2G29590, AT2G29620, AT2G29660, AT2G29670, AT2G29710, AT2G29770, AT2G29780, AT2G29800, AT2G29810, AT2G29820, AT2G29830, AT2G29870, AT2G29970, AT2G30000, AT2G30020, AT2G30100,
AT2G30105, AT2G30150, AT2G30220, AT2G30230, AT2G30270, AT2G30310, AT2G30600, AT2G30615, AT2G30620, AT2G30660, AT2G30670, AT2G30680, AT2G30690, AT2G30700, AT2G30730, AT2G30740, AT2G30760, AT2G30766, AT2G30820, AT2G30830, AT2G30840, AT2G31005, AT2G31040, AT2G31050, AT2G31080,
AT2G31110, AT2G31290, AT2G31370, AT2G31520, AT2G31600, AT2G31670, AT2G31690, AT2G31710, AT2G31730, AT2G31740, AT2G31810, AT2G31920, AT2G31940, AT2G31985, AT2G31990, AT2G32020, AT2G32110, AT2G32150, AT2G32190, AT2G32235, AT2G32315, AT2G32350, AT2G32360, AT2G32490, AT2G32500,
AT2G32520, AT2G32550, AT2G32788, AT2G32795, AT2G32840, AT2G32870, AT2G32880, AT2G32905, AT2G33000, AT2G33160, AT2G33190, AT2G33205, AT2G33255, AT2G33260, AT2G33350, AT2G33420, AT2G33435, AT2G33490, AT2G33550, AT2G33620, AT2G33630, AT2G33690, AT2G33710, AT2G33793, AT2G33830,
AT2G33855, AT2G34010, AT2G34020, AT2G34040, AT2G34210, AT2G34240, AT2G34330, AT2G34340, AT2G34350, AT2G34355, AT2G34357, AT2G34360, AT2G34380, AT2G34510, AT2G34540, AT2G34580, AT2G34610, AT2G34700, AT2G34740, AT2G34890, AT2G35030, AT2G35070, AT2G35075, AT2G35090, AT2G35170,
AT2G35310, AT2G35360, AT2G35387, AT2G35390, AT2G35460, AT2G35470, AT2G35580, AT2G35585, AT2G35637, AT2G35810, AT2G35830, AT2G35840, AT2G35850, AT2G35880, AT2G35910, AT2G36030, AT2G36090, AT2G36145, AT2G36180, AT2G36200, AT2G36220, AT2G36261, AT2G36300, AT2G36360, AT2G36430,
AT2G36470, AT2G36571, AT2G36580, AT2G36630, AT2G36670, AT2G36680, AT2G36690, AT2G36780, AT2G36810, AT2G36835, AT2G36916, AT2G36920, AT2G36940, AT2G36950, AT2G36970, AT2G37000, AT2G37120, AT2G37140, AT2G37150, AT2G37190, AT2G37220, AT2G37290, AT2G37370, AT2G37435, AT2G37470,
AT2G37555, AT2G37585, AT2G37610, AT2G37660, AT2G37750, AT2G37810, AT2G37820, AT2G37830, AT2G37840, AT2G37870, AT2G37890, AT2G37910, AT2G37950, AT2G37980, AT2G38010, AT2G38090, AT2G38250, AT2G38380, AT2G38390, AT2G38410, AT2G38500, AT2G38510, AT2G38630, AT2G38646, AT2G38680,
AT2G38820, AT2G38823, AT2G38840, AT2G38920, AT2G38950, AT2G38970, AT2G38990, AT2G38995, AT2G39000, AT2G39130, AT2G39170, AT2G39210, AT2G39240, AT2G39260, AT2G39280, AT2G39300, AT2G39360, AT2G39400, AT2G39410, AT2G39415, AT2G39430, AT2G39445, AT2G39490, AT2G39500, AT2G39560,
AT2G39580, AT2G39670, AT2G39690, AT2G39710, AT2G39725, AT2G39782, AT2G39790, AT2G39795, AT2G39850, AT2G39860, AT2G39865, AT2G39870, AT2G39920, AT2G39950, AT2G39980, AT2G40008, AT2G40050, AT2G40095, AT2G40113, AT2G40116, AT2G40120, AT2G40130, AT2G40260, AT2G40350, AT2G40390,
AT2G40400, AT2G40420, AT2G40430, AT2G40435, AT2G40480, AT2G40530, AT2G40560, AT2G40600, AT2G40620, AT2G40700, AT2G40770, AT2G40802, AT2G40820, AT2G40910, AT2G40995, AT2G41020, AT2G41130, AT2G41150, AT2G41160, AT2G41190, AT2G41225, AT2G41231, AT2G41250, AT2G41342, AT2G41380,
AT2G41410, AT2G41470, AT2G41550, AT2G41610, AT2G41705, AT2G41710, AT2G41750, AT2G41760, AT2G41790, AT2G41870, AT2G41950, AT2G41960, AT2G41970, AT2G41990, AT2G42050, AT2G42140, AT2G42150, AT2G42270, AT2G42350, AT2G42365, AT2G42370, AT2G42388, AT2G42390, AT2G42450, AT2G42490,
AT2G42560, AT2G42670, AT2G42750, AT2G42760, AT2G42780, AT2G42835, AT2G42910, AT2G42950, AT2G42955, AT2G42970, AT2G43090, AT2G43120, AT2G43180, AT2G43200, AT2G43220, AT2G43235, AT2G43240, AT2G43255, AT2G43261, AT2G43340, AT2G43371, AT2G43480, AT2G43490, AT2G43500, AT2G43590,
AT2G43610, AT2G43690, AT2G43700, AT2G43760, AT2G43800, AT2G43850, AT2G43865, AT2G43870, AT2G43880, AT2G43890, AT2G44000, AT2G44030, AT2G44060, AT2G44065, AT2G44130, AT2G44140, AT2G44175, AT2G44210, AT2G44220, AT2G44230, AT2G44280, AT2G44290, AT2G44300, AT2G44304, AT2G44330,
AT2G44340, AT2G44410, AT2G44420, AT2G44500, AT2G44581, AT2G44660, AT2G44760, AT2G44770, AT2G44780, AT2G44800, AT2G44830, AT2G44925, AT2G44940, AT2G45040, AT2G45135, AT2G45290, AT2G45406, AT2G45460, AT2G45590, AT2G45600, AT2G45630, AT2G45695, AT2G45700, AT2G45720, AT2G45750,
AT2G45820, AT2G45910, AT2G45990, AT2G46140, AT2G46150, AT2G46170, AT2G46192, AT2G46300, AT2G46375, AT2G46495, AT2G46520, AT2G46535, AT2G46540, AT2G46550, AT2G46630, AT2G46670, AT2G46780, AT2G46810, AT2G46940, AT2G46995, AT2G47010, AT2G47050, AT2G47115, AT2G47200, AT2G47330,
AT2G47350, AT2G47360, AT2G47440, AT2G47485, AT2G47550, AT2G47560, AT2G47610, AT2G47630, AT2G47640, AT2G47670, AT2G47680, AT2G47710, AT2G47720, AT2G47740, AT2G47790, AT2G47830, AT2G47850, AT2G47870, AT2G47890, AT2G48000, AT2G48020, AT2G48030, AT2G48075, AT2G48090, AT2G48100,
AT2G48160, AT3G01085, AT3G01160, AT3G01170, AT3G01190, AT3G01260, AT3G01270, AT3G01300, AT3G01310, AT3G01324, AT3G01329, AT3G01350, AT3G01472, AT3G01490, AT3G01513, AT3G01516, AT3G01520, AT3G01570, AT3G01690, AT3G01810, AT3G01830, AT3G01850, AT3G01860, AT3G01920, AT3G02010,
AT3G02030, AT3G02065, AT3G02100, AT3G02120, AT3G02242, AT3G02250, AT3G02340, AT3G02370, AT3G02430, AT3G02500, AT3G02530, AT3G02700, AT3G02710, AT3G02840, AT3G02860, AT3G02960, AT3G03020, AT3G03070, AT3G03080, AT3G03100, AT3G03140, AT3G03180, AT3G03210, AT3G03280, AT3G03290,
AT3G03360, AT3G03400, AT3G03420, AT3G03440, AT3G03550, AT3G03570, AT3G03580, AT3G03626, AT3G03680, AT3G03776, AT3G03790, AT3G03920, AT3G03960, AT3G04050, AT3G04130, AT3G04210, AT3G04250, AT3G04270, AT3G04310, AT3G04320, AT3G04330, AT3G04470, AT3G04490, AT3G04500, AT3G04525,
AT3G04640, AT3G04820, AT3G04970, AT3G04980, AT3G05080, AT3G05155, AT3G05165, AT3G05193, AT3G05220, AT3G05260, AT3G05350, AT3G05415, AT3G05425, AT3G05440, AT3G05460, AT3G05610, AT3G05620, AT3G05640, AT3G05670, AT3G05675, AT3G05700, AT3G05770, AT3G05835, AT3G05905, AT3G05937,
AT3G05980, AT3G06070, AT3G06090, AT3G06130, AT3G06145, AT3G06200, AT3G06210, AT3G06220, AT3G06280, AT3G06310, AT3G06320, AT3G06330, AT3G06335, AT3G06340, AT3G06410, AT3G06437, AT3G06460, AT3G06470, AT3G06480, AT3G06520, AT3G06590, AT3G06600, AT3G06620, AT3G06640, AT3G06750,
AT3G06770, AT3G06840, AT3G06870, AT3G07120, AT3G07150, AT3G07170, AT3G07250, AT3G07260, AT3G07273, AT3G07320, AT3G07340, AT3G07380, AT3G07500, AT3G07510, AT3G07540, AT3G07660, AT3G07760, AT3G07830, AT3G07840, AT3G07860, AT3G07870, AT3G07910, AT3G08505, AT3G08570, AT3G08640,
AT3G08660, AT3G08670, AT3G08680, AT3G08762, AT3G08780, AT3G08810, AT3G08820, AT3G08840, AT3G09010, AT3G09032, AT3G09040, AT3G09100, AT3G09340, AT3G09375, AT3G09540, AT3G09550, AT3G09620, AT3G09630, AT3G09690, AT3G09730, AT3G09890, AT3G09930, AT3G09950, AT3G09970, AT3G09975,
AT3G09990, AT3G10020, AT3G10130, AT3G10180, AT3G10185, AT3G10310, AT3G10350, AT3G10510, AT3G10580, AT3G10585, AT3G10680, AT3G10720, AT3G10750, AT3G10820, AT3G10840, AT3G10880, AT3G10900, AT3G10910, AT3G10912, AT3G11100, AT3G11110, AT3G11160, AT3G11280, AT3G11310, AT3G11325,
AT3G11380, AT3G11385, AT3G11510, AT3G11560, AT3G11580, AT3G11640, AT3G11800, AT3G11810, AT3G11825, AT3G12020, AT3G12030, AT3G12130, AT3G12143, AT3G12190, AT3G12290, AT3G12370, AT3G12390, AT3G12410, AT3G12430, AT3G12440, AT3G12450, AT3G12460, AT3G12510, AT3G12545, AT3G12587,
AT3G12685, AT3G12710, AT3G12840, AT3G12860, AT3G12880, AT3G12900, AT3G12915, AT3G12930, AT3G12965, AT3G12970, AT3G13000, AT3G13070, AT3G13130, AT3G13190, AT3G13223, AT3G13225, AT3G13227, AT3G13229, AT3G13230, AT3G13250, AT3G13310, AT3G13335, AT3G13480, AT3G13500, AT3G13510,
AT3G13525, AT3G13590, AT3G13594, AT3G13600, AT3G13610, AT3G13670, AT3G13672, AT3G13700, AT3G13760, AT3G13800, AT3G13820, AT3G13930, AT3G13940, AT3G13980, AT3G14030, AT3G14060, AT3G14067, AT3G14160, AT3G14170, AT3G14190, AT3G14205, AT3G14220, AT3G14260, AT3G14320, AT3G14380,
AT3G14431, AT3G14480, AT3G14510, AT3G14515, AT3G14517, AT3G14520, AT3G14580, AT3G14700, AT3G14830, AT3G14840, AT3G14880, AT3G14910, AT3G14970, AT3G15180, AT3G15220, AT3G15250, AT3G15280, AT3G15310, AT3G15357, AT3G15480, AT3G15520, AT3G15534, AT3G15548, AT3G15630, AT3G15690,
AT3G15700, AT3G15830, AT3G15860, AT3G15870, AT3G15930, AT3G15940, AT3G16020, AT3G16070, AT3G16117, AT3G16160, AT3G16175, AT3G16180, AT3G16190, AT3G16210, AT3G16280, AT3G16300, AT3G16330, AT3G16350, AT3G16510, AT3G16530, AT3G16560, AT3G16610, AT3G16660, AT3G16680, AT3G16750,
AT3G16780, AT3G16800, AT3G16840, AT3G16850, AT3G16990, AT3G17070, AT3G17080, AT3G17100, AT3G17110, AT3G17152, AT3G17160, AT3G17200, AT3G17280, AT3G17340, AT3G17350, AT3G17530, AT3G17550, AT3G17640, AT3G17670, AT3G17680, AT3G17800, AT3G17830, AT3G17845, AT3G17890, AT3G17940,
AT3G18050, AT3G18060, AT3G18190, AT3G18230, AT3G18235, AT3G18291, AT3G18350, AT3G18460, AT3G18470, AT3G18510, AT3G18560, AT3G18570, AT3G18600, AT3G18720, AT3G18770, AT3G18773, AT3G18860, AT3G18940, AT3G18950, AT3G19020, AT3G19070, AT3G19120, AT3G19184, AT3G19200, AT3G19230,
AT3G19240, AT3G19250, AT3G19274, AT3G19320, AT3G19430, AT3G19480, AT3G19508, AT3G19530, AT3G19550, AT3G19660, AT3G19780, AT3G19850, AT3G19870, AT3G19880, AT3G19895, AT3G19910, AT3G19920, AT3G19990, AT3G20010, AT3G20015, AT3G20160, AT3G20170, AT3G20240, AT3G20260, AT3G20300,
AT3G20340, AT3G20360, AT3G20380, AT3G20430, AT3G20530, AT3G20541, AT3G20555, AT3G20557, AT3G20640, AT3G20680, AT3G20690, AT3G20700, AT3G20705, AT3G20800, AT3G20820, AT3G20898, AT3G20920, AT3G20978, AT3G20990, AT3G21040, AT3G21080, AT3G21210, AT3G21320, AT3G21340, AT3G21351,
AT3G21390, AT3G21460, AT3G21465, AT3G21570, AT3G21590, AT3G21600, AT3G21650, AT3G21670, AT3G21680, AT3G21710, AT3G21755, AT3G21770, AT3G21781, AT3G21791, AT3G21810, AT3G21900, AT3G21910, AT3G21933, AT3G21945, AT3G21960, AT3G21980, AT3G22050, AT3G22104, AT3G22133, AT3G22136,
AT3G22160, AT3G22235, AT3G22250, AT3G22290, AT3G22350, AT3G22410, AT3G22440, AT3G22490, AT3G22520, AT3G22550, AT3G22560, AT3G22570, AT3G22700, AT3G22720, AT3G22800, AT3G22845, AT3G22870, AT3G22910, AT3G22937, AT3G22968, AT3G22970, AT3G23060, AT3G23080, AT3G23160, AT3G23190,
AT3G23245, AT3G23255, AT3G23420, AT3G23530, AT3G23620, AT3G23633, AT3G23660, AT3G23690, AT3G23700, AT3G23760, AT3G23770, AT3G23840, AT3G23860, AT3G23900, AT3G24000, AT3G24060, AT3G24065, AT3G24150, AT3G24180, AT3G24190, AT3G24200, AT3G24216, AT3G24230, AT3G24250, AT3G24465,
AT3G24480, AT3G24510, AT3G24517, AT3G24518, AT3G24535, AT3G24542, AT3G24600, AT3G24640, AT3G24680, AT3G24690, AT3G24750, AT3G24780, AT3G24830, AT3G25060, AT3G25130, AT3G25160, AT3G25190, AT3G25290, AT3G25450, AT3G25485, AT3G25510, AT3G25597, AT3G25600, AT3G25610, AT3G25660,
AT3G25700, AT3G25715, AT3G25720, AT3G25725, AT3G25727, AT3G25795, AT3G25810, AT3G25840, AT3G25850, AT3G26010, AT3G26050, AT3G26100, AT3G26130, AT3G26140, AT3G26235, AT3G26240, AT3G26260, AT3G26265, AT3G26350, AT3G26370, AT3G26440, AT3G26470, AT3G26480, AT3G26510, AT3G26539,
AT3G26610, AT3G26630, AT3G26670, AT3G26760, AT3G26770, AT3G26782, AT3G26800, AT3G26880, AT3G26890, AT3G26935, AT3G27025, AT3G27030, AT3G27140, AT3G27220, AT3G27250, AT3G27270, AT3G27290, AT3G27320, AT3G27330, AT3G27360, AT3G27400, AT3G27470, AT3G27490, AT3G27500, AT3G27520,
AT3G27540, AT3G27550, AT3G27600, AT3G27640, AT3G27800, AT3G27809, AT3G27831, AT3G27880, AT3G27886, AT3G27970, AT3G27980, AT3G28040, AT3G28140, AT3G28155, AT3G28160, AT3G28170, AT3G28310, AT3G28315, AT3G28320, AT3G28330, AT3G28350, AT3G28370, AT3G28420, AT3G28430, AT3G28490,
AT3G28510, AT3G28540, AT3G28560, AT3G28580, AT3G28590, AT3G28705, AT3G28770, AT3G28780, AT3G28790, AT3G28900, AT3G28915, AT3G28923, AT3G29000, AT3G29032, AT3G29033, AT3G29037, AT3G29040, AT3G29060, AT3G29070, AT3G29075, AT3G29095, AT3G29105, AT3G29110, AT3G29152, AT3G29153,
AT3G29156, AT3G29205, AT3G29230, AT3G29240, AT3G29255, AT3G29260, AT3G29270, AT3G29310, AT3G29385, AT3G29430, AT3G29431, AT3G29520, AT3G29577, AT3G29630, AT3G29633, AT3G29638, AT3G29639, AT3G29650, AT3G29660, AT3G29680, AT3G29773, AT3G29775, AT3G29777, AT3G29779, AT3G29781,
AT3G29782, AT3G29792, AT3G29820, AT3G30145, AT3G30160, AT3G30170, AT3G30183, AT3G30200, AT3G30213, AT3G30214, AT3G30216, AT3G30250, AT3G30330, AT3G30335, AT3G30380, AT3G30390, AT3G30416, AT3G30436, AT3G30456, AT3G30460, AT3G30590, AT3G30708, AT3G30722, AT3G30733, AT3G30744,
AT3G30763, AT3G30790, AT3G30800, AT3G30839, AT3G30845, AT3G30849, AT3G31023, AT3G31310, AT3G31317, AT3G31320, AT3G31403, AT3G31540, AT3G31909, AT3G31910, AT3G31970, AT3G31980, AT3G32032, AT3G32040, AT3G32115, AT3G32310, AT3G32383, AT3G32385, AT3G32387, AT3G32400, AT3G32405,
AT3G32410, AT3G32425, AT3G32455, AT3G32897, AT3G32925, AT3G32966, AT3G32975, AT3G33005, AT3G33006, AT3G33055, AT3G33058, AT3G33076, AT3G33103, AT3G33109, AT3G33112, AT3G33130, AT3G33131, AT3G33139, AT3G33148, AT3G33157, AT3G33169, AT3G36659, AT3G39230, AT3G41979, AT3G42047,
AT3G42057, AT3G42140, AT3G42150, AT3G42160, AT3G42174, AT3G42178, AT3G42220, AT3G42280, AT3G42353, AT3G42420, AT3G42430, AT3G42432, AT3G42472, AT3G42478, AT3G42580, AT3G42590, AT3G42600, AT3G42645, AT3G42700, AT3G42766, AT3G42770, AT3G42780, AT3G42792, AT3G42794, AT3G42796,
AT3G42806, AT3G42820, AT3G42836, AT3G42837, AT3G42850, AT3G42950, AT3G43050, AT3G43146, AT3G43170, AT3G43250, AT3G43270, AT3G43310, AT3G43320, AT3G43352, AT3G43431, AT3G43540, AT3G43546, AT3G43572, AT3G43583, AT3G43590, AT3G43620, AT3G43622, AT3G43623, AT3G43650, AT3G43690,
AT3G43726, AT3G43740, AT3G43750, AT3G43760, AT3G43825, AT3G43826, AT3G43830, AT3G43835, AT3G43867, AT3G43980, AT3G44060, AT3G44070, AT3G44080, AT3G44091, AT3G44093, AT3G44100, AT3G44140, AT3G44160, AT3G44180, AT3G44190, AT3G44230, AT3G44280, AT3G44326, AT3G44370, AT3G44380,
AT3G44400, AT3G44425, AT3G44428, AT3G44450, AT3G44590, AT3G44610, AT3G44640, AT3G44690, AT3G44705, AT3G44710, AT3G44717, AT3G44810, AT3G44830, AT3G44870, AT3G44950, AT3G45020, AT3G45040, AT3G45095, AT3G45120, AT3G45180, AT3G45220, AT3G45242, AT3G45248, AT3G45260, AT3G45275,
AT3G45310, AT3G45450, AT3G45460, AT3G45510, AT3G45530, AT3G45540, AT3G45560, AT3G45620, AT3G45630, AT3G45638, AT3G45690, AT3G45760, AT3G45840, AT3G45880, AT3G45950, AT3G46050, AT3G46070, AT3G46080, AT3G46170, AT3G46183, AT3G46240, AT3G46270, AT3G46280, AT3G46360, AT3G46375,
AT3G46380, AT3G46410, AT3G46420, AT3G46450, AT3G46470, AT3G46490, AT3G46570, AT3G46750, AT3G46770, AT3G46810, AT3G46960, AT3G46990, AT3G47010, AT3G47040, AT3G47050, AT3G47130, AT3G47170, AT3G47230, AT3G47250, AT3G47295, AT3G47341, AT3G47370, AT3G47543, AT3G47610, AT3G47660,
AT3G47800, AT3G47830, AT3G47875, AT3G47890, AT3G47920, AT3G47980, AT3G48195, AT3G48209, AT3G48240, AT3G48344, AT3G48380, AT3G48390, AT3G48400, AT3G48410, AT3G48480, AT3G48515, AT3G48640, AT3G48650, AT3G48745, AT3G48760, AT3G48770, AT3G48830, AT3G48860, AT3G48940, AT3G48950,
AT3G49000, AT3G49030, AT3G49040, AT3G49055, AT3G49070, AT3G49115, AT3G49130, AT3G49140, AT3G49150, AT3G49190, AT3G49200, AT3G49210, AT3G49220, AT3G49230, AT3G49300, AT3G49310, AT3G49330, AT3G49370, AT3G49420, AT3G49440, AT3G49520, AT3G49640, AT3G49710, AT3G49744, AT3G49790,
AT3G49820, AT3G49840, AT3G49900, AT3G49950, AT3G49970, AT3G49980, AT3G49990, AT3G50010, AT3G50020, AT3G50123, AT3G50180, AT3G50230, AT3G50301, AT3G50320, AT3G50370, AT3G50390, AT3G50560, AT3G50610, AT3G50625, AT3G50640, AT3G50650, AT3G50651, AT3G50665, AT3G50685, AT3G50690,
AT3G50790, AT3G50800, AT3G50850, AT3G50860, AT3G50910, AT3G50990, AT3G51000, AT3G51020, AT3G51050, AT3G51110, AT3G51120, AT3G51140, AT3G51200, AT3G51238, AT3G51250, AT3G51265, AT3G51290, AT3G51330, AT3G51340, AT3G51350, AT3G51360, AT3G51470, AT3G51478, AT3G51540, AT3G51570,
AT3G51670, AT3G51690, AT3G51700, AT3G51730, AT3G51750, AT3G51760, AT3G51870, AT3G51890, AT3G51915, AT3G51930, AT3G51940, AT3G51980, AT3G52030, AT3G52050, AT3G52060, AT3G52130, AT3G52260, AT3G52330, AT3G52360, AT3G52410, AT3G52470, AT3G52480, AT3G52510, AT3G52630, AT3G52690,
AT3G52710, AT3G52730, AT3G52765, AT3G52800, AT3G52860, AT3G52870, AT3G52900, AT3G52905, AT3G52957, AT3G52960, AT3G52990, AT3G53040, AT3G53080, AT3G53330, AT3G53390, AT3G53400, AT3G53402, AT3G53430, AT3G53590, AT3G53600, AT3G53611, AT3G53630, AT3G53640, AT3G53650, AT3G53668,
AT3G53830, AT3G53840, AT3G53850, AT3G53950, AT3G53960, AT3G54000, AT3G54040, AT3G54080, AT3G54120, AT3G54150, AT3G54190, AT3G54200, AT3G54270, AT3G54290, AT3G54360, AT3G54390, AT3G54400, AT3G54510, AT3G54550, AT3G54570, AT3G54680, AT3G54750, AT3G54760, AT3G54790, AT3G54800,
AT3G54802, AT3G54830, AT3G54925, AT3G54980, AT3G55020, AT3G55080, AT3G55140, AT3G55160, AT3G55230, AT3G55240, AT3G55310, AT3G55430, AT3G55520, AT3G55540, AT3G55600, AT3G55605, AT3G55646, AT3G55680, AT3G55700, AT3G55840, AT3G55890, AT3G55940, AT3G55960, AT3G56030, AT3G56050,
AT3G56080, AT3G56130, AT3G56140, AT3G56250, AT3G56260, AT3G56275, AT3G56310, AT3G56340, AT3G56360, AT3G56390, AT3G56408, AT3G56550, AT3G56590, AT3G56600, AT3G56750, AT3G56770, AT3G56810, AT3G56870, AT3G56880, AT3G57020, AT3G57120, AT3G57210, AT3G57320, AT3G57340, AT3G57400,
AT3G57540, AT3G57570, AT3G57620, AT3G57630, AT3G57680, AT3G57790, AT3G57830, AT3G57890, AT3G57900, AT3G57930, AT3G57950, AT3G57960, AT3G57970, AT3G57990, AT3G58020, AT3G58030, AT3G58060, AT3G58080, AT3G58110, AT3G58140, AT3G58200, AT3G58210, AT3G58260, AT3G58290, AT3G58310,
AT3G58320, AT3G58400, AT3G58410, AT3G58440, AT3G58450, AT3G58580, AT3G58640, AT3G58670, AT3G58700, AT3G58795, AT3G58820, AT3G58830, AT3G58860, AT3G58960, AT3G59020, AT3G59040, AT3G59110, AT3G59120, AT3G59130, AT3G59150, AT3G59270, AT3G59300, AT3G59320, AT3G59330, AT3G59350,
AT3G59390, AT3G59415, AT3G59480, AT3G59500, AT3G59540, AT3G59580, AT3G59680, AT3G59710, AT3G59740, AT3G59765, AT3G59850, AT3G59890, AT3G59940, AT3G60040, AT3G60060, AT3G60070, AT3G60150, AT3G60164, AT3G60200, AT3G60245, AT3G60260, AT3G60286, AT3G60310, AT3G60340, AT3G60380,
AT3G60440, AT3G60450, AT3G60480, AT3G60490, AT3G60510, AT3G60540, AT3G60670, AT3G60680, AT3G60690, AT3G60730, AT3G60750, AT3G60790, AT3G60860, AT3G60910, AT3G60965, AT3G61010, AT3G61035, AT3G61160, AT3G61260, AT3G61270, AT3G61280, AT3G61389, AT3G61670, AT3G61678, AT3G61680,
AT3G61690, AT3G61720, AT3G61723, AT3G61750, AT3G61770, AT3G61820, AT3G61826, AT3G61840, AT3G61900, AT3G61930, AT3G61960, AT3G61980, AT3G62070, AT3G62080, AT3G62097, AT3G62160, AT3G62220, AT3G62260, AT3G62270, AT3G62280, AT3G62310, AT3G62320, AT3G62370, AT3G62422, AT3G62450,
AT3G62455, AT3G62499, AT3G62570, AT3G62580, AT3G62650, AT3G62780, AT3G62860, AT3G62940, AT3G62960, AT3G62990, AT3G63020, AT3G63095, AT3G63220, AT3G63230, AT3G63233, AT3G63380, AT3G63445, AT3G63450, AT3G63460, AT3G63480, AT4G00005, AT4G00070, AT4G00124, AT4G00170, AT4G00200,
AT4G00238, AT4G00300, AT4G00305, AT4G00342, AT4G00390, AT4G00500, AT4G00520, AT4G00610, AT4G00670, AT4G00695, AT4G00700, AT4G00750, AT4G00752, AT4G00780, AT4G00870, AT4G00893, AT4G00895, AT4G00905, AT4G00940, AT4G00975, AT4G00990, AT4G01000, AT4G01030, AT4G01110, AT4G01130,
AT4G01140, AT4G01200, AT4G01230, AT4G01245, AT4G01290, AT4G01330, AT4G01335, AT4G01355, AT4G01455, AT4G01516, AT4G01590, AT4G01600, AT4G01671, AT4G01730, AT4G01810, AT4G01860, AT4G01865, AT4G01870, AT4G01910, AT4G01960, AT4G01985, AT4G02000, AT4G02010, AT4G02090, AT4G02120,
AT4G02160, AT4G02190, AT4G02220, AT4G02230, AT4G02300, AT4G02310, AT4G02320, AT4G02370, AT4G02405, AT4G02450, AT4G02541, AT4G02580, AT4G02610, AT4G02650, AT4G02690, AT4G02715, AT4G02733, AT4G02740, AT4G02750, AT4G02800, AT4G02830, AT4G02920, AT4G02930, AT4G02940, AT4G02950,
AT4G03010, AT4G03130, AT4G03150, AT4G03165, AT4G03420, AT4G03450, AT4G03470, AT4G03490, AT4G03540, AT4G03565, AT4G03600, AT4G03820, AT4G03900, AT4G03914, AT4G03920, AT4G04077, AT4G04130, AT4G04245, AT4G04293, AT4G04313, AT4G04316, AT4G04405, AT4G04407, AT4G04410, AT4G04423,
AT4G04426, AT4G04480, AT4G04520, AT4G04525, AT4G04545, AT4G04550, AT4G04580, AT4G04630, AT4G04635, AT4G04730, AT4G04745, AT4G04960, AT4G04985, AT4G04990, AT4G05040, AT4G05095, AT4G05150, AT4G05360, AT4G05380, AT4G05460, AT4G05470, AT4G05475, AT4G05497, AT4G05500, AT4G05502,
AT4G05550, AT4G05556, AT4G05587, AT4G05591, AT4G05630, AT4G05632, AT4G06493, AT4G06498, AT4G06500, AT4G06503, AT4G06526, AT4G06534, AT4G06538, AT4G06547, AT4G06549, AT4G06595, AT4G06613, AT4G06627, AT4G06630, AT4G06632, AT4G06644, AT4G06648, AT4G06654, AT4G06670, AT4G06684,
AT4G06700, AT4G06744, AT4G06750, AT4G07339, AT4G07452, AT4G07458, AT4G07460, AT4G07470, AT4G07507, AT4G07666, AT4G07685, AT4G07686, AT4G07740, AT4G07742, AT4G07760, AT4G07780, AT4G07806, AT4G07810, AT4G07920, AT4G07931, AT4G07936, AT4G07943, AT4G07944, AT4G07950, AT4G07965,
AT4G08039, AT4G08096, AT4G08115, AT4G08136, AT4G08160, AT4G08190, AT4G08210, AT4G08250, AT4G08262, AT4G08330, AT4G08336, AT4G08340, AT4G08345, AT4G08347, AT4G08375, AT4G08450, AT4G08455, AT4G08550, AT4G08555, AT4G08630, AT4G08710, AT4G08740, AT4G08765, AT4G08876, AT4G08890,
AT4G08940, AT4G08949, AT4G08956, AT4G08967, AT4G08970, AT4G09012, AT4G09040, AT4G09110, AT4G09150, AT4G09160, AT4G09170, AT4G09290, AT4G09316, AT4G09340, AT4G09450, AT4G09500, AT4G09520, AT4G09530, AT4G09560, AT4G09587, AT4G09630, AT4G09644, AT4G09690, AT4G09710, AT4G09745,
AT4G09750, AT4G09790, AT4G09870, AT4G09875, AT4G09890, AT4G09920, AT4G09970, AT4G10060, AT4G10070, AT4G10150, AT4G10260, AT4G10320, AT4G10414, AT4G10470, AT4G10480, AT4G10500, AT4G10507, AT4G10530, AT4G10540, AT4G10700, AT4G10720, AT4G10730, AT4G10790, AT4G10810, AT4G10940,
AT4G10950, AT4G10970, AT4G10990, AT4G11040, AT4G11160, AT4G11170, AT4G11190, AT4G11210, AT4G11211, AT4G11270, AT4G11300, AT4G11320, AT4G11340, AT4G11350, AT4G11355, AT4G11375, AT4G11390, AT4G11655, AT4G11680, AT4G11730, AT4G11790, AT4G11810, AT4G11876, AT4G11900, AT4G11910
